Organism: Drosophila melanogaster
Source: Alliance of Genome Resources disease annotations
Evidence codes: IEA electronic annotation

Associated genes (1):
- TfIIEbeta (Transcription factor IIEbeta): implicated via orthology, IEA based on GTF2E2 (Hsa)

Disease: nonphotosensitive trichothiodystrophy 6
A nonphotosensitive trichothiodystrophy that has material basis in homozygous or compound heterozygous mutation in the GTF2E2 gene on chromosome 8p12.
Identifier: DOID:0111872
Synonyms: trichothiodystrophy-6; TTD6
Parent terms: is a autosomal recessive disease; is a nonphotosensitive trichothiodystrophy
